# kinocilium (GO:0060091)

Organism: Homo sapiens
Source: miEAA, GO Annotations indirect mature

microRNAs (24):
hsa-miR-1-3p, hsa-miR-1288-5p, hsa-miR-192-5p, hsa-miR-215-5p, hsa-miR-301a-3p, hsa-miR-328-3p, hsa-miR-34c-3p, hsa-miR-3613-3p, hsa-miR-362-5p, hsa-miR-371a-5p, hsa-miR-371b-5p, hsa-miR-372-5p, hsa-miR-373-5p, hsa-miR-424-5p, hsa-miR-500b-5p, hsa-miR-501-5p, hsa-miR-503-5p, hsa-miR-5692a, hsa-miR-581, hsa-miR-592, hsa-miR-616-5p, hsa-miR-628-3p, hsa-miR-630, hsa-miR-7106-3p
